# TAF1C (TATA-box binding protein associated factor, RNA polymerase I subunit C)

Organism: Homo sapiens
Source: ChIP-Atlas target genes
Method: ChIP-seq peaks within 1 kb of the transcription start site, averaged over public experiments; at most 1,000 genes are listed

Genes ranked by mean peak score (43):
ZMYND11, MTRNR2L8, RGPD2, RGPD1, REEP3, JMJD1C, TCF12, MTRNR2L2, SPATA9, RHOBTB3, IRF2BP2, RNF220, CYP4F11, CFAP410, MBNL1, SMC4, PBX3, HNRNPU, RUNX2, CKB, TBC1D14, MACROH2A1, GPR150, TAPT1, MEF2A,
ZC3H12C, SENP6, MYB, ARID1B, GUCY1A1, PLEKHO1, SOCS2, PITPNM2, POLR3A, CCND3, LRRK1, STK17A, NR3C1, GABPB1, ANKRD18B, ZNF704, OAZ1, FOXC1
